Organism: Macaca mulatta
Source: Gene Ontology annotations
Aspect: biological process
Evidence codes: IEA electronic annotation

Genes annotated directly: involved in, IEA (5):
HDAC1, INHBA, PRICKLE1, SOX11, STRA6

GO term: eyelid development in camera-type eye
The progression of the eyelid in a camera-type eye from its formation to the mature state. The eyelid is a membranous cover that helps protect and lubricate the eye.
Identifier: GO:0061029
Parent terms: is a animal gross anatomical part developmental process; part of camera-type eye development
